increased inguinal fat pad weight
Rattus norvegicus, Rat Genome Database, Mammalian Phenotype annotations

greater than average weight of the encapsulated adipose tissue found in the groin

Identifier: MP:0009292
Synonyms: increased inguinal fat depot weight
Parent terms: is a abnormal inguinal fat pad morphology

Genes whose perturbation gives this phenotype (1):
- Lepr (leptin receptor): PMID:9843879
